Organism: Homo sapiens
Source: SynGO expert annotations, shown on human orthologs

Genes annotated directly (1):
- MKLN1 (muskelin 1): (Cultured neurons, Cell-free system, Intact tissue, Antibody, Over-expression, Electron Microscopy, Confocal, IP + WB/MSMS, Y2H) PMID 21482357

Synaptic term: postsynaptic specialization membrane of symmetric synapse
Identifier: GO:0099164
Parent terms: under postsynaptic specialization of symmetric synapse
